# oxaloacetate transport

Organism: Sus scrofa
Source: Gene Ontology annotations
Aspect: biological process
Evidence codes: IBA biological aspect of ancestor; IEA electronic annotation

The directed movement of oxaloacetate, the anion of oxobutanedioic acid, into, out of or within a cell, or between cells, by means of some agent such as a transporter or pore.

Genes annotated directly (2):
- SLC25A10 (solute carrier family 25 member 10): involved in, IBA
- SLC13A5 (solute carrier family 13 member 5): involved in, IBA; IEA

Further genes annotated to more specific terms (1):
UCP2

Identifier: GO:0015729
Parent terms: is a C4-dicarboxylate transport
Child terms with annotated genes: oxaloacetate(2-) transmembrane transport (2)
